Pathway: RHOBTB3 ATPase cycle
Species: Rattus norvegicus
Database: Reactome, Enrichment Map gene sets
Identifier: R-RNO-9706019.1
Note: members projected from human orthologs

Genes (9):
Ccne1, Cul3, Hgs, Htr7, Lrrc41, Rab9a, Rab9b, Rhobtb3, Vhl
